RAPGEF2
Homo sapiens, miEAA, NPInter mature

microRNAs (168):
hsa-miR-103b hsa-miR-105-3p hsa-miR-106a-3p hsa-miR-106b-3p hsa-miR-1178-3p hsa-miR-1179 hsa-miR-1197 hsa-miR-1224-3p hsa-miR-1244 hsa-miR-1252-5p hsa-miR-1253 hsa-miR-125b-1-3p hsa-miR-126-3p hsa-miR-1279 hsa-miR-128-3p hsa-miR-1283 hsa-miR-1286 hsa-miR-1297 hsa-miR-130a-3p hsa-miR-130b-3p hsa-miR-1323 hsa-miR-142-3p hsa-miR-144-3p hsa-miR-149-3p hsa-miR-153-3p
hsa-miR-155-3p hsa-miR-15a-3p hsa-miR-15b-3p hsa-miR-16-1-3p hsa-miR-17-3p hsa-miR-181a-2-3p hsa-miR-182-3p hsa-miR-183-3p hsa-miR-1914-3p hsa-miR-193a-3p hsa-miR-193b-3p hsa-miR-194-3p hsa-miR-195-3p hsa-miR-19a-3p hsa-miR-19b-1-5p hsa-miR-205-3p hsa-miR-2054 hsa-miR-20a-3p hsa-miR-20b-3p hsa-miR-2114-3p hsa-miR-216a-3p hsa-miR-221-3p hsa-miR-23a-3p hsa-miR-23b-3p hsa-miR-23c
hsa-miR-24-2-5p hsa-miR-26b-3p hsa-miR-27a-3p hsa-miR-27b-3p hsa-miR-28-3p hsa-miR-296-3p hsa-miR-298 hsa-miR-301a-3p hsa-miR-301b-3p hsa-miR-302a-3p hsa-miR-302b-3p hsa-miR-302c-3p hsa-miR-302d-3p hsa-miR-302e hsa-miR-3065-3p hsa-miR-30a-3p hsa-miR-30b-3p hsa-miR-30c-1-3p hsa-miR-30d-3p hsa-miR-30e-3p hsa-miR-3115 hsa-miR-3121-3p hsa-miR-3123 hsa-miR-3128 hsa-miR-3131
hsa-miR-3138 hsa-miR-3148 hsa-miR-3153 hsa-miR-3154 hsa-miR-3161 hsa-miR-3163 hsa-miR-3166 hsa-miR-3167 hsa-miR-3170 hsa-miR-3173-3p hsa-miR-3175 hsa-miR-3179 hsa-miR-3185 hsa-miR-330-3p hsa-miR-331-3p hsa-miR-337-3p hsa-miR-3681-3p hsa-miR-369-3p hsa-miR-372-3p hsa-miR-373-3p hsa-miR-374a-3p hsa-miR-374b-3p hsa-miR-379-3p hsa-miR-380-3p hsa-miR-383-5p
hsa-miR-411-3p hsa-miR-424-3p hsa-miR-4266 hsa-miR-4271 hsa-miR-4282 hsa-miR-4294 hsa-miR-431-3p hsa-miR-4311 hsa-miR-4323 hsa-miR-4326 hsa-miR-4328 hsa-miR-4330 hsa-miR-448 hsa-miR-454-3p hsa-miR-489-3p hsa-miR-497-3p hsa-miR-498-5p hsa-miR-501-3p hsa-miR-502-3p hsa-miR-511-5p hsa-miR-513a-3p hsa-miR-514a-3p hsa-miR-514b-3p hsa-miR-518a-3p hsa-miR-519d-3p
hsa-miR-520a-3p hsa-miR-520b-3p hsa-miR-520c-3p hsa-miR-520d-3p hsa-miR-520e-3p hsa-miR-524-3p hsa-miR-526b-3p hsa-miR-527 hsa-miR-541-3p hsa-miR-542-3p hsa-miR-548a-3p hsa-miR-548c-3p hsa-miR-548e-3p hsa-miR-548f-3p hsa-miR-548g-3p hsa-miR-548k hsa-miR-548t-5p hsa-miR-548u hsa-miR-568 hsa-miR-579-3p hsa-miR-580-3p hsa-miR-582-3p hsa-miR-586 hsa-miR-590-3p hsa-miR-611
hsa-miR-615-3p hsa-miR-626 hsa-miR-634 hsa-miR-646 hsa-miR-656-3p hsa-miR-6835-3p hsa-miR-6838-5p hsa-miR-7-1-3p hsa-miR-7-2-3p hsa-miR-765 hsa-miR-876-3p hsa-miR-888-3p hsa-miR-891b hsa-miR-892b hsa-miR-9-3p hsa-miR-93-3p hsa-miR-944 hsa-miR-96-3p
